# PMC9446234-DataSheet 2.docx-0-PIK3CA PIK3CA

Organism: Homo sapiens
Source: Enrichr library Rummagene kinases
Set type: gene sets mined from supplementary tables of open-access papers
Resource: https://rummagene.com/

Genes (48):
PIK3R1, PIK3R2, PKHD1, PLAG1, PLK1, PMS1, PMS2, POLD1, POLD3, POLE, POLH, POT1, PPARD, PPP2R1A, PRDM1, PRF1, PRKACA, PRKAR1A, PRKCI, PRKDC, PRSS1, PRSS2, PRSS3, PRSS3P2, PTCH1,
PTEN, PTK2, PTPN11, PTPN13, PTPRD, QKI, RAC1, RAC3, RAD50, RAD51, RAD51B, RAD51C, RAD51D, RAD54L, RAF1, RARA, RARG, RASGEF1A, RB1, RECQL4, RELN, RET, RHOA

Study: PMC9446234
